GO term: arachidonate metabolic process
Species: Sus scrofa
Database: Gene Ontology annotations
Description: The chemical reactions and pathways involving arachidonic acid, a straight chain fatty acid with 20 carbon atoms and four double bonds per molecule. Arachidonic acid is the all-Z-(5,8,11,14)-isomer.
Identifier: GO:0019369
Synonyms: arachidonic acid metabolic process; arachidonic acid metabolism
Parent terms: is a long-chain fatty acid metabolic process; is a icosanoid metabolic process; is a unsaturated fatty acid metabolic process; is a olefinic compound metabolic process
Child terms with annotated genes: cyclooxygenase pathway (8); epoxygenase P450 pathway (9); omega-hydroxylase P450 pathway (1)
Aspect: biological process
Evidence codes: IBA biological aspect of ancestor; IDA direct assay; IEA electronic annotation; ISS sequence or structural similarity

Genes annotated directly (9):
- ALOX5 (arachidonate 5-lipoxygenase): involved in, IBA
- ALOX15 (arachidonate 15-lipoxygenase): involved in, IDA PMID:8305485; IBA; IEA
- CYP2D6 (cytochrome P450 family 2 subfamily D member 6): involved in, IBA
- PLA2G2F (phospholipase A2 group IIF): involved in, IEA
- MGLL (monoglyceride lipase): involved in, IEA
- CYP1B1 (cytochrome P450 family 1 subfamily B member 1): involved in, IEA
- GPX1 (glutathione peroxidase 1): involved in, ISS
- GPX4 (glutathione peroxidase 4): involved in, IEA; ISS
- EPHX1 (epoxide hydrolase 1): involved in, IBA; IEA; ISS

Genes annotated directly: involved in, IBA; IEA (6):
ALOX12, ALOX12B, ALOX15B, ALOXE3, DAGLA, PNPLA8

Further genes annotated to more specific terms (18):
- LOC100739741 (cytochrome P450 2C23-like)
- CYP2E1 (cytochrome P450 family 2 subfamily E member 1)
- CYP2C297 (cytochrome P450 family 2 subfamily C member 297)
- CYP2G2 (cytochrome P450 family 2 subfamily G member 2)
- CYP2C301 (cytochrome P450 family 2 subfamily C member 301)
- CYP2U1 (cytochrome P450 family 2 subfamily U member 1)
- PTGS2 (prostaglandin-endoperoxide synthase 2)
- CYP2C33 (cytochrome P450 family 2 subfamily C member 33)
- PTGIS (prostaglandin I2 synthase)
- PTGES3 (prostaglandin E synthase 3)
- PTGES2 (prostaglandin E synthase 2)
- BDKRB1 (bradykinin receptor B1)
- CYP2C42 (cytochrome P450 family 2 subfamily C member 42)
- CYP2F1 (cytochrome P450 family 2 subfamily F member 1)
- CTHRC1 (collagen triple helix repeat containing 1)
- PTGS1 (prostaglandin-endoperoxide synthase 1)
- CYP2B6B (cytochrome P450 family 2 subfamily B member 6B)
- PRXL2B (peroxiredoxin like 2B)
